Bovine adenovirus 2: curated Gene Ontology annotations
Source: UniProt-GOA
Evidence codes: ISS sequence or structural similarity

host cell cytoplasm (cellular component, GO:0030430)
- L3 (Pre-protein VI): located in, ISS

host cell nucleus (cellular component, GO:0042025)
- L3: located in, ISS
- POL (DNA polymerase): located in, ISS
